Organism: Mus musculus
Source: Mouse Genome Informatics, Mammalian Phenotype annotations of single-gene genotypes

Genes whose perturbation gives this phenotype (2):
- Fbn1 (fibrillin 1): Fbn1<tm2Rmz>/Fbn1<tm2Rmz> PMID:10097121
- Slc2a10 (solute carrier family 2 (facilitated glucose transporter), member 10): Slc2a10<G128E>/Slc2a10<G128E> PMID:19028722

Phenotype: aortic elastic tissue lesions
focal pathological changes in the elastic lamella of the main trunk of the arterial system
Identifier: MP:0002964
Parent terms: is a abnormal aorta elastic tissue morphology
